# PMC3053440__F1

Organism: Homo sapiens
Source: Harmonizome dataset PFOCR Pathway Figure Associations 2023
Set type: pathway

Toll-like receptor signaling pathway (Pathway Figure Optical Character Recognition, )

Genes (11):
IRAK4, IRF3, IRF5, MYD88, TAB1, TAB2, TAB3, TIRAP, TLR4, TRAF6, UBE2N

Study: PMC3053440
Link: https://pfocr.wikipathways.org/figures/PMC3053440__F1.html
